1,25-dihydroxyvitamin D
Homo sapiens, Harmonizome dataset CTD Gene-Chemical Interactions

Link: http://ctdbase.org/detail.go?type=chem&acc=C097949
Set type: chemical
Association: gene-chemical associations by manual literature curation
Measurement: association by literature curation

Genes (19):
- ALPL (alkaline phosphatase, biomineralization associated)
- BAX (BCL2 associated X, apoptosis regulator)
- BMP7 (bone morphogenetic protein 7)
- CCL5 (C-C motif chemokine ligand 5)
- CXCL8 (C-X-C motif chemokine ligand 8)
- FGF23 (fibroblast growth factor 23)
- IL6 (interleukin 6)
- KL (klotho)
- MAPK1 (mitogen-activated protein kinase 1)
- MAPK3 (mitogen-activated protein kinase 3)
- MED1 (mediator complex subunit 1)
- NPHS1 (NPHS1 adhesion molecule, nephrin)
- NR3C1 (nuclear receptor subfamily 3 group C member 1)
- PTH (parathyroid hormone)
- PTHLH (parathyroid hormone like hormone)
- RXRA (retinoid X receptor alpha)
- TXN (thioredoxin)
- VDR (vitamin D receptor)
- WNT3A (Wnt family member 3A)
